DOCK4 (Homo sapiens): relations recorded in MSigDB transcription factor motif sets

DOCK4 has its expression controlled by CUX1; ESR1; ETS2; FOXO3; FOXO4; JUN; LEF1; MAFG; MAZ; MEIS1; NFE2L1; NHLH1; NR3C1; PAX2; PGR; REL; RELA; REPIN1; SOX9; SP1; STAT4; STAT5B; STAT6; TEF; TFAP4.
DOCK4 has its expression controlled by ZEB1.